# abolished prospore formation

Organism: Schizosaccharomyces pombe
Source: PomBase single-locus phenotype annotations

A cellular process phenotype in which prospore formation does not occur. In prospore formation, each haploid nucleus becomes encapsulated by a double membrane.

Genes whose perturbation gives this phenotype (3):
- spo15 (mitotic and meiotic spindle pole body protein, gamma tubulin complex linker-related Spo15): spo15delta (deletion, microscopy) PMID:18550796
- sme2 (ncRNA): sme2delta (deletion, microscopy) PMID:35512546
- spo5 (meiotic RNA-binding protein 1): spo5delta (deletion, microscopy) PMID:16896214; spo5-C (partial_amino_acid_deletion, Not assayed or wild type, microscopy) PMID:16896214

Identifier: FYPO:0002708
Synonyms: abolished ascospore-type prospore assembly; abolished forespore formation; forespore formation abolished
Parent terms: is a abnormal prospore formation
